GO term: ferrous iron binding
Species: Bos taurus
Database: Gene Ontology annotations
Description: Binding to a ferrous iron ion, Fe(II).
Identifier: GO:0008198
Parent terms: is a iron ion binding
Aspect: molecular function
Evidence codes: IBA biological aspect of ancestor; IDA direct assay; IEA electronic annotation; ISS sequence or structural similarity

Genes annotated directly (10):
- ALKBH2 (alkB homolog 2, alpha-ketoglutarate dependent dioxygenase): enables, ISS; IBA; IEA
- ALKBH3 (alkB homolog 3, alpha-ketoglutarate dependent dioxygenase): enables, ISS; IEA
- EGLN1 (egl-9 family hypoxia inducible factor 1): enables, IBA; IEA
- DNAJC24 (DnaJ heat shock protein family (Hsp40) member C24): enables, IEA; ISS; IBA
- CDO1 (cysteine dioxygenase type 1): enables, ISS; IBA; IEA
- HAAO (3-hydroxyanthranilate 3,4-dioxygenase): enables, ISS; IEA
- DPH3 (diphthamide biosynthesis 3): enables, ISS
- ACO2 (aconitase 2): enables, IDA PMID:1334546
- ACO1 (aconitase 1): enables, IDA PMID:1334546
- ALKBH1 (alkB homolog 1, histone H2A dioxygenase): enables, IBA; IEA

Genes annotated directly: enables, IBA (15):
- A0A3Q1MM35
- A0A3Q1NGZ9
- ACP5 (acid phosphatase 5, tartrate resistant)
- F1MUL1
- FTH1 (ferritin heavy chain 1)
- FTL (ferritin light chain)
- FTMT (ferritin mitochondrial)
- FXN (frataxin)
- G3MWZ8
- G3MXN1
- G3N313
- LOC101905830 (ferritin heavy chain-like)
- LOC104970886 (ferritin light chain-like)
- LOC533308 (iron-sulfur cluster scaffold homolog (E. coli)-like)
- LOC783993 (ferritin light chain)

Genes annotated directly: enables, IEA (4):
FTO HIF1AN SNCA TET2
